# CEBPD (CCAAT enhancer binding protein delta)

Organism: Homo sapiens
Source: ChEA3 tissue library, pancreas
Content: genes co-expressed with the factor in samples of this tissue

Co-expressed genes (300):
GADD45G, C2CD4B, SOCS1, FAM27B, GCGR, MAP1LC3A, RP11-599B13.6, CIB1, RPL21P122, RAB24, SCN1B, TMEM61, LMO1, SAMD11, SMARCD3, ID1, ECEL1, JUNB, PCSK1N, STX16-NPEPL1, AGPAT2, RP11-116B19.2, TMPRSS6, DIPK1B, AVP,
AC007326.9, KISS1R, MIF, TMEM37, CLDN3, GPSM1, RP11-208G20.2, SCAND1, RP11-54C4.2, RNASEK, POMC, RAB26, ROMO1, PPP1R35, TNFRSF12A, NOL3, TMEM238, TPGS1, CD72, RASD1, NDUFA13, CDC34, AC000095.12, TECR, H3P6,
COX7A1, AC007325.4, SELENOW, PIN1, CABP7, DNLZ, B3GNT8, CD14, METRN, NICOL1, RTL8A, IL17RB, AC079150.2, RTL8C, SSR4, GEMIN8P3, CCDC12, RP11-1134I14.4, COMTD1, AC018755.16, TSR3, RP11-354B3.1, RP11-545G3.2, ADM, TMEM205,
PEMT, DEPP1, AC073264.6, DACH2, GADD45B, TGFBR3L, NDUFA3, SMIM18, ARL6IP4, ZNF580, F12, SIL1, NLRP1, FBXL15, IER3, GPR6, ENDOG, ARL4D, TZMP1, WNT4, ID4, KRTAP4-3, FAM89B, C19orf81, DGCR5,
CHST8, STX1A, KRT10, CST3, AC104451.2, OXT, HEBP2, SYNE4, PHPT1, OLIG1, NDUFB1P2, SELENOM, CR392000.1, GPX4, DDRGK1, RBP1, CCS, AOPEP, NDUFC1, CHMP2A, ARF5, ANKRD65, FFAR1, RP11-404K5.1, UBL5,
CFAP95, DNAJC12, ZNF444P1, NDUFA11, RGS16, GPS2, EGFL7, CRIP2, TIMP1, LIN7B, STBD1, MZT2B, TAMALIN, C1QL1, CXXC5, CTA-292E10.7, CRB3, RP11-476I15.6, IFI27L2, SRRM3, KRTCAP2, NPM1P40, SMIM29, LRRC24, MCHR1,
EDF1, DHRS2, GADD45GIP1, COX17, CAMK2B, CDKN1A, NDUFS7, RTL8B, AC002398.9, ATP5F1D, CCDC124, TRIR, ATP6V0B, BBLN, MTND5P22, RP11-46H11.2, SELENOH, NDUFAF3, PRDX5, MRPL23, SAP30, SF3B5, KCNK12, CHLSN, AC000095.9,
ELOF1, RP11-65B7.2, LRFN2, TMEM160, SSBP4, RP11-579O24.1, SMIM22, TSTD1, NDUFB8, MRPL33, SERF2, TSC22D1, COX6A1, TMA7, DPM3, ECI1, APOBEC2, NDUFB7, CRLF1, KCNG2, CYB561D2, RPL23AP36, SNCB, COPE, CCDC28A,
HPN, MNX1, STUB1, SPAG4, HILPDA, CD99, ZNRF2P3, CALY, HSPB1, COA3, PET100, RABAC1, YWHAH, MICOS13, TMEM59L, OAZ1, B9D2, NENF, IGKV2OR22-3, RPL9P2, DBI, MPV17, CUTA, RP11-529A4.12, HAGH,
FFAR4, MTND1P6, STYXL1, COPS9, MCRIP1, PLA1A, RP11-831F12.4, GNPTG, PRDX2, SERTAD1, GCK, THA1P, ATP5ME, RAB5CP1, UCHL1, RBP4, ZFAND2B, COX14, OVCA2, ATP5IF1, SDHAF1, PRAF2, ZNF446, ZNF395, STH,
MYMK, OR52Q1P, AP000654.5, HMGB3P3, NPM2, TMEM179B, TLL2, ARL16, RP11-10I6.2, ABHD14A, ZNF524, WDR25, CPNE9, RP11-763B22.3, MIEN1, COX6C, ISCU, NDUFA7, PITPNC1, SDR39U1, DHRS7, FXYD2, COX5B, NANOS3, CH17-472G23.2,
ANKRD37, TECRP1, HSFX2, FAM131C, KIRREL3, BPIFA1, RANGRF, AC241585.1, MDH2, DUSP26, RP11-465B22.3, NCBP2AS2, AC004967.7, CCR10, FKBP2, NDUFB2, DISP3, POM121L7P, TBCB, DPP7, PCP4, MRPL41, CNP, CCDC179, PKIG
